Organism: Homo sapiens
Source: Harmonizome dataset Pathway Commons Protein-Protein Interactions
Set type: interacting protein
Association: protein-protein associations from low-throughput or high-throughput protein-protein interaction data
Measurement: association by data aggregation

Genes (8):
- CAMK4 (calcium/calmodulin dependent protein kinase IV)
- CREB3 (cAMP responsive element binding protein 3)
- FAHD1 (FAH domain containing oxaloacetate decarboxylase 1)
- FXYD1 (FXYD domain containing ion transport regulator 1)
- IGF2BP2 (insulin like growth factor 2 mRNA binding protein 2)
- ILF3 (interleukin enhancer binding factor 3)
- STRN3 (striatin 3)
- UBC (ubiquitin C)

Gene set: PPAP2A
phosphatidic acid phosphatase type 2A. The protein encoded by this gene is a member of the phosphatidic acid phosphatase (PAP) family. PAPs convert phosphatidic acid to diacylglycerol, and function in synthesis of glycerolipids and in phospholipase D-mediated signal transduction. This enzyme is an integral membrane glycoprotein that plays a role in the hydrolysis and uptake of lipids from extracellular space. Alternate splicing results in multiple transcript variants of this gene. [provided by RefSeq, May 2013] (NCBI Entrez Gene Database, 8611)
Link: http://www.ncbi.nlm.nih.gov/gene/8611
